# Myoclonic Astatic Epilepsy

Organism: Homo sapiens
Source: DisGeNET, all sources
Class: Disease or Syndrome

Score 0.3 or more (11):
- CHD2 (chromodomain helicase DNA binding protein 2)
- SLC6A1 (solute carrier family 6 member 1)
- SCN1A (sodium voltage-gated channel alpha subunit 1)
- AP2M1 (adaptor related protein complex 2 subunit mu 1)
- PMP22 (peripheral myelin protein 22)
- POMC (proopiomelanocortin)
- SCN9A (sodium voltage-gated channel alpha subunit 9)
- STXBP1 (syntaxin binding protein 1)
- RAPGEF2 (Rap guanine nucleotide exchange factor 2)
- TNRC6A (trinucleotide repeat containing adaptor 6A)
- SAMD12 (sterile alpha motif domain containing 12)

Score below 0.1, mostly text-mined (5):
- SLC2A1 (solute carrier family 2 member 1)
- CLCN2 (chloride voltage-gated channel 2)
- GRIN2B (glutamate ionotropic receptor NMDA type subunit 2B)
- SMARCA2 (SWI/SNF related BAF chromatin remodeling complex subunit ATPase 2)
- STX1B (syntaxin 1B)

UMLS: C0393702
